Phenotype: resistance to sodium chloride
Species: Schizosaccharomyces pombe
Database: PomBase single-locus phenotype annotations
Description: An increased chemical resistance phenotype observed in the vegetative growth phase of the life cycle in which cells grow in the presence of a higher concentration of sodium chloride than normal.
Identifier: FYPO:0005968
Synonyms: resistance to NaCl; resistance to sodium chloride during vegetative growth; resistant to sodium chloride
Parent terms: is a increased resistance to chemical during vegetative growth

Genes whose perturbation gives this phenotype (288):
- rps402: rps402delta (deletion, cell growth assay) PMID:37787768
- eos1 (N-glycosylation protein): eos1delta (deletion, cell growth assay) PMID:37787768
- ura2 (dihydroorotase Ura2): ura2delta (deletion, cell growth assay) PMID:37787768
- vps25 (ESCRT-II subunit protein VPS25): vps25delta (deletion, cell growth assay) PMID:29856841
- sst4: sst4delta (deletion, cell growth assay) PMID:29856841
- moe1: moe1delta (deletion, cell growth assay) PMID:34984977; moe1delta (deletion, cell viability assay) PMID:34984977
- prz1: prz1delta (deletion, cell growth assay) PMID:37787768
- rei1: rei1delta (deletion, cell growth assay) PMID:37787768
- nop16: nop16delta (deletion, cell growth assay) PMID:37787768
- met11: met11delta (deletion, cell growth assay) PMID:37787768
- asl1: asl1delta (deletion, cell growth assay) PMID:37787768
- cho2: cho2delta (deletion, cell growth assay) PMID:37787768
- elp6: elp6delta (deletion, cell viability assay) PMID:34984977
- rpl1702: rpl1702delta (deletion, cell growth assay) PMID:37787768
- pvg2: pvg2delta (deletion, cell growth assay) PMID:37787768
- yta12: yta12delta (deletion, cell growth assay) PMID:37787768
- pan3: pan3delta (deletion, cell growth assay) PMID:37787768
- gap1: gap1delta (deletion, cell growth assay) PMID:37787768
- sim3: sim3delta (deletion, cell growth assay) PMID:37787768
- mep33: mep33delta (deletion, cell growth assay) PMID:29856841
- vps36: vps36delta (deletion, cell growth assay) PMID:29856841
- reg1: reg1delta (deletion, cell growth assay) PMID:29856841
- rps502: rps502delta (deletion, cell growth assay) PMID:37787768
- caf1: caf1delta (deletion, cell growth assay) PMID:37787768
- thi201: thi201delta (deletion, cell growth assay) PMID:37787768
- acb1: acb1delta (deletion, cell growth assay) PMID:37787768
- rps1701: rps1701delta (deletion, cell growth assay) PMID:37787768
- rpn10: rpn10delta (deletion, cell growth assay) PMID:37787768; rpn10delta (deletion, cell growth assay) PMID:29856841
- hhp1: hhp1delta (deletion, cell growth assay) PMID:37787768
- SPOM_SPAC1F12.10C: SPAC1F12.10cdelta (deletion, cell growth assay) PMID:37787768
- rps002: rps002delta (deletion, cell growth assay) PMID:37787768
- vps32: vps32delta (deletion, cell growth assay) PMID:29856841
- sec67: sec67delta (deletion, cell growth assay) PMID:37787768
- prf1: prf1delta (deletion, cell growth assay) PMID:37787768
- ura1: ura1delta (deletion, cell growth assay) PMID:37787768
- ssp1: ssp1delta (deletion, cell growth assay) PMID:28600551
- dbl2: dbl2delta (deletion, cell growth assay) PMID:37787768; dbl2delta (deletion, cell viability assay) PMID:34984977
- uro1: uro1delta (deletion, cell growth assay) PMID:37787768
- gpd2: gpd2delta (deletion, cell viability assay) PMID:34984977
- vps8: vps8delta (deletion, cell growth assay) PMID:29856841
- lys1: lys1delta (deletion, cell growth assay) PMID:37787768
- dad1 (DASH complex subunit Dad1): dad1delta (deletion, cell growth assay) PMID:37787768
- alg6: alg6delta (deletion, cell growth assay) PMID:37787768
- bud20: bud20delta (deletion, cell growth assay) PMID:37787768
- cwf12 (protein Cwf12): cwf12delta (deletion, cell growth assay) PMID:37787768
- dot2: dot2delta (deletion, cell growth assay) PMID:29856841
- rpl702: rpl702delta (deletion, cell growth assay) PMID:37787768
- cbp1: cbp1delta (deletion, cell growth assay) PMID:37787768
- acp2: acp2delta (deletion, cell growth assay) PMID:29856841
- mbx1: mbx1delta (deletion, cell growth assay) PMID:37787768
- mub1: mub1delta (deletion, cell growth assay) PMID:37787768; mub1delta (deletion, cell growth assay) PMID:29856841
- dbr1 (RNA lariat debranching enzyme Dbr1): dbr1delta (deletion, cell growth assay) PMID:37787768
- nmd5: nmd5delta (deletion, cell growth assay) PMID:37787768
- sgf73: sgf73delta (deletion, cell growth assay) PMID:37787768
- cpc2: cpc2delta (deletion, cell growth assay) PMID:37787768
- frp1 (Fe(3+)-chelate reductase Frp1): frp1delta (deletion, cell growth assay) PMID:37787768
- rps3001: rps3001delta (deletion, cell growth assay) PMID:37787768
- fim1: fim1delta (deletion, cell growth assay) PMID:37787768
- ubc15: ubc15delta (deletion, cell growth assay) PMID:29856841
- qcr9: qcr9delta (deletion, cell growth assay) PMID:37787768
- fma1 (methionine aminopeptidase Fma1): fma1delta (deletion, cell growth assay) PMID:37787768
- int6 (translation initiation factor): int6delta (deletion, cell viability assay) PMID:34984977
- ppr2: ppr2delta (deletion, cell growth assay) PMID:37787768
- pnk1: pnk1delta (deletion, cell growth assay) PMID:37787768
- SPOM_SPBC17A3.06: SPBC17A3.06delta (deletion, cell growth assay) PMID:37787768
- elc1: elc1delta (deletion, cell growth assay) PMID:29856841
- pfd6: pfd6delta (deletion, cell growth assay) PMID:37787768
- sti1: sti1delta (deletion, cell growth assay) PMID:37787768
- rps801: rps801delta (deletion, cell growth assay) PMID:37787768
- cap1: cap1delta (deletion, cell growth assay) PMID:37787768
- mgr2: mgr2delta (deletion, cell growth assay) PMID:37787768
- arg6: arg6delta (deletion, cell growth assay) PMID:37787768
- ssp2: ssp2delta (deletion, cell growth assay) PMID:28600551
- loz1: loz1delta (deletion, cell growth assay) PMID:37787768
- rpl2002: rpl2002delta (deletion, cell growth assay) PMID:37787768
- ubi4: ubi4delta (deletion, cell growth assay) PMID:37787768
- rok1: rok1delta (deletion, cell growth assay) PMID:37787768
- wsp1: wsp1delta (deletion, cell growth assay) PMID:37787768
- pub1: pub1delta (deletion, cell growth assay) PMID:37787768
- hpz2: hpz2delta (deletion, cell growth assay) PMID:37787768
- eaf7: eaf7delta (deletion, cell growth assay) PMID:29856841
- rcf2: rcf2delta (deletion, cell growth assay) PMID:37787768
- cox16: cox16delta (deletion, cell growth assay) PMID:37787768
- vps20 (ESCRT-III subunit protein VPS20): vps20delta (deletion, cell growth assay) PMID:29856841
- clg1: clg1delta (deletion, cell growth assay) PMID:29856841
- sgo2: sgo2delta (deletion, cell growth assay) PMID:29856841
- pvg3 (galactosylxylosylprotein 3-beta-galactosyltransferase Pvg1): pvg3delta (deletion, cell growth assay) PMID:37787768
- nup37: nup37delta (deletion, cell growth assay) PMID:37787768
- qcr2: qcr2delta (deletion, cell growth assay) PMID:37787768
- prt1: prt1delta (deletion, cell growth assay) PMID:37787768
- cul4: cul4delta (deletion, cell growth assay) PMID:37787768
- ilv1: ilv1delta (deletion, cell growth assay) PMID:37787768
- med13: med13delta (deletion, cell growth assay) PMID:37787768
- fkh2: fkh2delta (deletion, cell growth assay) PMID:37787768
- eme1: eme1delta (deletion, cell growth assay) PMID:29856841
- rpl3202: rpl3202delta (deletion, cell growth assay) PMID:37787768
- imt3: imt3delta (deletion, cell growth assay) PMID:37787768
- rad55: rad55delta (deletion, cell growth assay) PMID:37787768
- sgf11: sgf11delta (deletion, cell growth assay) PMID:29856841
- rad24 (14-3-3 protein Rad24): rad24delta (deletion, cell growth assay) PMID:37787768
- gpd1: gpd1delta (deletion, cell viability assay) PMID:34984977
- gdh2: gdh2delta (deletion, cell growth assay) PMID:37787768
- sre2: sre2delta (deletion, cell growth assay) PMID:37787768
- atg24: atg24delta (deletion, cell growth assay) PMID:37787768
- ogm1: ogm1delta (deletion, cell growth assay) PMID:37787768
- mus7: mus7delta (deletion, cell growth assay) PMID:37787768
- SPOM_SPBC56F2.05C (transcription factor): SPBC56F2.05cdelta (deletion, cell growth assay) PMID:37787768
- sur2: sur2delta (deletion, cell growth assay) PMID:37787768
- pfd4 (prefoldin subunit 4): pfd4delta (deletion, cell growth assay) PMID:37787768
- rud3: rud3delta (deletion, cell growth assay) PMID:37787768
- mrh5: mrh5delta (deletion, cell growth assay) PMID:37787768
- rps101: rps101delta (deletion, cell growth assay) PMID:37787768
- gon7: gon7delta (deletion, cell growth assay) PMID:37787768
- sec28: sec28delta (deletion, cell growth assay) PMID:37787768
- rsa3: rsa3delta (deletion, cell growth assay) PMID:37787768
- arp5: arp5delta (deletion, cell growth assay) PMID:37787768
- cyc3: cyc3delta (deletion, cell growth assay) PMID:37787768
- ght8: ght8delta (deletion, cell growth assay) PMID:37787768
- SPOM_SPAC11D3.15: oxp1delta (deletion, cell growth assay) PMID:29856841
- rpl501: rpl501delta (deletion, cell growth assay) PMID:37787768; rpl501delta (deletion, cell growth assay) PMID:29856841
- sro7 (Lgl family protein): sro7delta (deletion, cell growth assay) PMID:37787768
- srb11: srb11delta (deletion, cell growth assay) PMID:37787768
- rad50: rad50delta (deletion, cell growth assay) PMID:37787768
- ddb1: ddb1delta (deletion, cell growth assay) PMID:37787768
- tea2: tea2delta (deletion, cell growth assay) PMID:37787768
- svf1: svf1delta (deletion, cell growth assay) PMID:37787768
- tpp1: tpp1delta (deletion, cell growth assay) PMID:37787768
- ssn6: ssn6delta (deletion, cell growth assay) PMID:37787768
- dcn1: dcn1delta (deletion, cell growth assay) PMID:37787768
- atd1: atd1delta (deletion, cell growth assay) PMID:37787768
- pos5: pos5delta (deletion, cell growth assay) PMID:37787768
- mfc1: mfc1delta (deletion, cell growth assay) PMID:37787768
- nrm1: nrm1delta (deletion, cell growth assay) PMID:37787768
- mmc1: mmc1delta (deletion, cell growth assay) PMID:37787768
- mim1: mim1delta (deletion, cell growth assay) PMID:37787768
- rrp17: rrp17delta (deletion, cell growth assay) PMID:37787768
- ski2: ski2delta (deletion, cell growth assay) PMID:37787768
- nop52: nop52delta (deletion, cell growth assay) PMID:37787768
- mex67: mex67delta (deletion, cell growth assay) PMID:37787768
- wis1: wis1delta (deletion, cell viability assay) PMID:34984977
- spc1: spc1delta (deletion, cell growth assay) PMID:37787768
- SPOM_SPBC25B2.03: SPBC25B2.03delta (deletion, cell growth assay) PMID:29856841
- syt22 (guanyl-nucleotide exchange factor): syt22delta (deletion, cell growth assay) PMID:37787768
- hip3: hip3delta (deletion, cell growth assay) PMID:37787768
- php5: php5delta (deletion, cell viability assay) PMID:34984977
- csm1: csm1delta (deletion, cell growth assay) PMID:37787768
- tif310: tif310delta (deletion, cell viability assay) PMID:34984977
- eap1: eap1delta (deletion, cell growth assay) PMID:37787768
- rpl1801: rpl1801delta (deletion, cell growth assay) PMID:37787768
- SPOM_SPAP27G11.14C: SPAP27G11.14cdelta (deletion, cell growth assay) PMID:37787768
- qcr8: qcr8delta (deletion, cell growth assay) PMID:37787768
- SPOM_SPAC27E2.03C: ola1delta (deletion, cell viability assay) PMID:34984977
- lsm1: lsm1delta (deletion, cell growth assay) PMID:37787768
- pxr1: pxr1delta (deletion, cell growth assay) PMID:37787768
- arg3: arg3delta (deletion, cell growth assay) PMID:29856841
- cyc1: cyc1delta (deletion, cell growth assay) PMID:37787768
- yox1: yox1delta (deletion, cell growth assay) PMID:37787768
- rhp14: rhp14delta (deletion, cell growth assay) PMID:37787768
- ecm33: ecm33delta (deletion, cell growth assay) PMID:37787768
- ade10: ade10delta (deletion, cell growth assay) PMID:37787768
- hal4: hal4delta (deletion, cell growth assay) PMID:37787768
- dsc3: dsc3delta (deletion, cell growth assay) PMID:37787768
- dsc2: dsc2delta (deletion, cell growth assay) PMID:37787768
- puf1: puf1delta (deletion, cell growth assay) PMID:37787768
- ker1 (DNA-directed RNA polymerase I complex subunit Ker1): ker1delta (deletion, cell growth assay) PMID:37787768; ker1delta (deletion, cell growth assay) PMID:29856841
- med20: med20delta (deletion, cell growth assay) PMID:37787768
- elp3: elp3delta (deletion, cell viability assay) PMID:34984977
- cti1: cti1delta (deletion, cell growth assay) PMID:37787768
- kgd1: kgd1delta (deletion, cell viability assay) PMID:34984977
- exg3: exg3delta (deletion, cell viability assay) PMID:34984977
- mas5: mas5delta (deletion, cell growth assay) PMID:37787768
- rqh1: rqh1delta (deletion, cell growth assay) PMID:37787768
- bdc1: bdc1delta (deletion, cell growth assay) PMID:37787768
- SPOM_SPBC1778.03C: SPBC1778.03cdelta (deletion, cell growth assay) PMID:29856841
- cbf11 (DNA-binding transcription factor, CBF1/Su(H)/LAG-1 family Cbf11): cbf11delta (deletion, cell growth assay) PMID:37787768
- rhp23: rhp23delta (deletion, cell growth assay) PMID:37787768
- rbd2: rbd2delta (deletion, cell growth assay) PMID:37787768
- rpl2102: rpl2102delta (deletion, cell growth assay) PMID:37787768
- atp3 (F1-ATPase gamma subunit atp3): atp3delta (deletion, cell growth assay) PMID:37787768
- SPOM_SPAC56E4.03: SPAC56E4.03delta (deletion, cell growth assay) PMID:37787768
- mpa1: mpa1delta (deletion, cell growth assay) PMID:37787768
- rps001: rps001delta (deletion, cell growth assay) PMID:37787768
- rps1002: rps1002delta (deletion, cell growth assay) PMID:37787768
- cox5: cox5delta (deletion, cell growth assay) PMID:37787768
- rpl1902: rpl1902delta (deletion, cell growth assay) PMID:37787768
- erm1: erm1delta (deletion, cell viability assay) PMID:34984977
- tom7: tom7delta (deletion, cell growth assay) PMID:37787768
- pmk1: pmk1delta (deletion, cell growth assay) PMID:37787768; pmk1delta (deletion, cell growth assay) PMID:9762918
- zrt1: zrt1delta (deletion, cell growth assay) PMID:37787768
- SPOM_SPBC1703.13C: mir1delta (deletion, cell growth assay) PMID:37787768
- ipk1: ipk1delta (deletion, cell growth assay) PMID:37787768
- cwf29: cwf29delta (deletion, cell growth assay) PMID:37787768
- SPOM_SPBC18E5.10: SPBC18E5.10delta (deletion, cell growth assay) PMID:37787768; SPBC18E5.10delta (deletion, cell viability assay) PMID:34984977
- SPOM_SPCC18.17C: hsm3delta (deletion, cell growth assay) PMID:37787768
- ptc2: ptc2delta (deletion, cell growth assay) PMID:37787768
- mhf2: mhf2delta (deletion, cell growth assay) PMID:37787768
- met6: met6delta (deletion, cell growth assay) PMID:37787768
- pcc1: pcc1delta (deletion, cell growth assay) PMID:37787768
- epe1: epe1delta (deletion, cell growth assay) PMID:28600551
- cmb1: cmb1delta (deletion, cell growth assay) PMID:29856841
- sey1: sey1delta (deletion, cell growth assay) PMID:37787768
- bot1: bot1delta (deletion, cell growth assay) PMID:34984977; bot1delta (deletion, cell viability assay) PMID:34984977
- SPOM_SPAP8A3.07C: aro3delta (deletion, cell growth assay) PMID:37787768
- rpl901: rpl901delta (deletion, cell growth assay) PMID:37787768
- fsh2: fsh2delta (deletion, cell growth assay) PMID:29856841
- tho5: tho5delta (deletion, cell growth assay) PMID:37787768
- sdg1: sdg1delta (deletion, cell growth assay) PMID:37787768
- rsv2 (DNA-binding transcription factor Rsv2): rsv2delta (deletion, cell viability assay) PMID:34984977
- sft1: sft1delta (deletion, cell growth assay) PMID:37787768
- ntp1: ntp1delta (deletion, cell growth assay) PMID:29856841
- gem1: gem1delta (deletion, cell growth assay) PMID:37787768
- gsk31: gsk31delta (deletion, cell growth assay) PMID:37787768
- atp7: atp7delta (deletion, cell growth assay) PMID:37787768
- SPOM_SPBC17A3.05C: SPBC17A3.05cdelta (deletion, cell growth assay) PMID:37787768
- kri1: kri1delta (deletion, cell growth assay) PMID:37787768
- tsr401: tsr401delta (deletion, cell growth assay) PMID:37787768
- rpl1201: rpl1201delta (deletion, cell growth assay) PMID:37787768
- SPOM_SPCC63.06: wdr89delta (deletion, cell growth assay) PMID:37787768
- rps401: rps401delta (deletion, cell growth assay) PMID:37787768
- plc1: plc1delta (deletion, cell growth assay) PMID:37787768
- pds5: pds5delta (deletion, cell growth assay) PMID:37787768
- mto1: mto1delta (deletion, cell growth assay) PMID:37787768
- atp2: atp2delta (deletion, cell growth assay) PMID:37787768
- alg9: alg9delta (deletion, cell growth assay) PMID:37787768
- reb1: reb1delta (deletion, cell viability assay) PMID:34984977
- mrpl1: mrpl1delta (deletion, cell growth assay) PMID:34984977; mrpl1delta (deletion, cell viability assay) PMID:34984977
- SPOM_SPBC16H5.08C: SPBC16H5.08cdelta (deletion, cell growth assay) PMID:37787768
- elf1: elf1delta (deletion, cell growth assay) PMID:37787768
- grx5: grx5delta (deletion, cell growth assay) PMID:37787768
- otu2: otu2delta (deletion, cell growth assay) PMID:37787768
- rps1502: rps1502delta (deletion, cell growth assay) PMID:37787768; rps1502delta (deletion, cell viability assay) PMID:34984977
- bro1: bro1delta (deletion, cell growth assay) PMID:29856841
- mrz1 (ubiquitin-protein ligase E3): mrz1delta (deletion, cell growth assay) PMID:29856841
- sgp1: sgp1delta (deletion, cell growth assay) PMID:37787768
- sdo1: sdo1delta (deletion, cell growth assay) PMID:37787768
- did4: did4delta (deletion, cell growth assay) PMID:29856841
- rpl801: rpl801delta (deletion, cell growth assay) PMID:37787768
- tif308: tif308delta (deletion, cell viability assay) PMID:34984977
- rpl3702: rpl3702delta (deletion, cell growth assay) PMID:37787768
- atp10: atp10delta (deletion, cell growth assay) PMID:37787768
- mga2 (IPT/TIG ankyrin repeat-containing transcription regulator): mga2delta (deletion, cell growth assay) PMID:37787768
- rps1702: rps1702delta (deletion, cell growth assay) PMID:37787768
- pzh1: pzh1delta (deletion, cell growth assay) PMID:37787768; pzh1delta (deletion, cell growth assay) PMID:9762918; pzh1delta (deletion, cell growth assay) PMID:9428701
- rpl2702: rpl2702delta (deletion, cell growth assay) PMID:37787768
- arf6: arf6delta (deletion, cell growth assay) PMID:37787768
- cbs2: cbs2delta (deletion, cell growth assay) PMID:37787768
- csn2 (COP9/signalosome complex subunit Csn2): csn2delta (deletion, cell growth assay) PMID:37787768
- pvg5: pvg5delta (deletion, cell growth assay) PMID:37787768
- coq7: coq7delta (deletion, cell growth assay) PMID:37787768
- his2: his2delta (deletion, cell growth assay) PMID:37787768
- rox3: rox3delta (deletion, cell growth assay) PMID:37787768
- mmp2: mmp2delta (deletion, cell growth assay) PMID:37787768
- spc2: spc2delta (deletion, cell growth assay) PMID:37787768
- ada2 (SAGA complex subunit Ada2): ada2delta (deletion, cell growth assay) PMID:37787768
- elp1: elp1delta (deletion, cell viability assay) PMID:34984977
- pka1: pka1delta (deletion, cell viability assay) PMID:34984977
- dsc1: dsc1delta (deletion, cell growth assay) PMID:37787768
- tor1: tor1delta (deletion, cell growth assay) PMID:34984977; tor1delta (deletion, cell viability assay) PMID:34984977
- rps1201: rps1201delta (deletion, cell growth assay) PMID:37787768
- rec14: rec14delta (deletion, cell growth assay) PMID:37787768
- tip1: tip1delta (deletion, cell growth assay) PMID:37787768
- ltv1: ltv1delta (deletion, cell growth assay) PMID:37787768; ltv1delta (deletion, cell growth assay) PMID:29856841
- nse5: nse5delta (deletion, cell growth assay) PMID:37787768
- SPOM_SPAC27E2.11C: SPAC27E2.11cdelta (deletion, cell growth assay) PMID:37787768
- alg12: alg12delta (deletion, cell growth assay) PMID:37787768
- cdr1: cdr1delta (deletion, cell growth assay) PMID:37787768
- cph1: cph1delta (deletion, cell growth assay) PMID:37787768
- SPOM_SPAC227.17C: rea1delta (deletion, cell growth assay) PMID:34984977; rea1delta (deletion, cell viability assay) PMID:34984977
- rps403: rps403delta (deletion, cell growth assay) PMID:37787768
- adh1: adh1delta (deletion, cell viability assay) PMID:34984977
- rps602: rps602delta (deletion, cell growth assay) PMID:37787768
- swd22: swd22delta (deletion, cell growth assay) PMID:37787768
- fhl1: fhl1delta (deletion, cell growth assay) PMID:37787768
- rpl4302: rpl4302delta (deletion, cell growth assay) PMID:37787768
- rps23 (40S ribosomal protein uS12): rps23delta (deletion, cell growth assay) PMID:37787768
- caa1: caa1delta (deletion, cell growth assay) PMID:37787768
- sub1: sub1delta (deletion, cell growth assay) PMID:37787768
- dsc4: dsc4delta (deletion, cell growth assay) PMID:37787768
- kin1: kin1delta (deletion, cell growth assay) PMID:37787768
- rpl2802: rpl2802delta (deletion, cell growth assay) PMID:37787768
- rpl3601 (60S ribosomal protein L36): rpl3601delta (deletion, cell growth assay) PMID:37787768
- vps68: vps68delta (deletion, cell growth assay) PMID:29856841
- spn4: spn4delta (deletion, cell growth assay) PMID:37787768
- utp16: utp16delta (deletion, cell growth assay) PMID:37787768
- nth1: nth1delta (deletion, cell growth assay) PMID:29856841
- erp5: erp5delta (deletion, cell growth assay) PMID:37787768
- par1: par1delta (deletion, cell growth assay) PMID:34984977; par1delta (deletion, cell viability assay) PMID:34984977
- SPOM_SPAC4G8.04: SPAC4G8.04delta (deletion, cell growth assay) PMID:37787768
